mitochondrial electron transport, NADH to ubiquinone
Xenopus tropicalis, Gene Ontology annotations

The transfer of electrons from NADH to ubiquinone that occurs during oxidative phosphorylation.

Identifier: GO:0006120
Synonyms: oxidative phosphorylation, NADH to ubiquinone
Parent terms: is a aerobic electron transport chain; part of mitochondrial ATP synthesis coupled electron transport
Aspect: biological process
Evidence codes: IBA biological aspect of ancestor; IEA electronic annotation

Genes annotated directly: acts upstream of or within, IEA (6):
ndufa11 ndufa8 ndufb6 ndufb8 ndufb9 ndufc2

Genes annotated directly: acts upstream of or within, IEA | involved in, IBA (4):
mt-nd2, ndufa10, ndufv1, ndufv2

Genes annotated directly: involved in, IBA (6):
me1 ndufa7 ndufaf1 ndufs2 ndufs6 ndufs8
